Relations of Homo sapiens PRKAA2 in curated interaction databases, through Pathway Commons

PRKAA2 interacts with ABI1 (IntAct/BioGRID) [PMID 32296183]; ABI2 (IntAct/BioGRID) [PMID 25416956, 29892012, 32296183]; ACACA (BioGRID/HPRD) [PMID 11052978, 20562859]; ACACB (HPRD) [PMID 9148944]; ACVR2A (IntAct/BioGRID) [PMID 32707033]; AGL (IntAct/BioGRID) [PMID 20562859]; AHCY (BioGRID) [PMID 36736316]; AIMP2 (IntAct/BioGRID) [PMID 25416956]; AKAP8L (IntAct/BioGRID) [PMID 32296183]; AMER1 (BioGRID) [PMID 31900314]; AMOT (IntAct/BioGRID) [PMID 20562859, 32296183]; AMOTL2 (IntAct/BioGRID) [PMID 32296183]; ANAPC11 (IntAct/BioGRID) [PMID 32296183]; APOD (IntAct/BioGRID) [PMID 32707033]; APPBP2 (IntAct/BioGRID) [PMID 25416956]; ARRDC3 (IntAct/BioGRID) [PMID 32296183]; AVPI1 (IntAct/BioGRID) [PMID 32296183]; BAIAP2L1 (IntAct/BioGRID) [PMID 20562859]; BRCA1 (BioGRID) [PMID 25184681]; BTF3 (BioGRID) [PMID 24981860]; C19orf47 (BioGRID) [PMID 19616115]; CALCOCO1 (IntAct/BioGRID) [PMID 32296183]; CALCOCO2 (IntAct/BioGRID) [PMID 32296183, 36736316]; CAMKK2 (IntAct/BioGRID) [PMID 20562859, 33961781]; CCDC172 (IntAct/BioGRID) [PMID 32296183].
PRKAA2 interacts with CCDC33 (BioGRID) [PMID 32296183]; CCNB1IP1 (IntAct/BioGRID) [PMID 25416956, 31515488]; CCNF (BioGRID) [PMID 36114006]; CDC42EP1 (IntAct/BioGRID) [PMID 32296183]; CDR2 (IntAct/BioGRID) [PMID 32296183]; CDX4 (IntAct/BioGRID) [PMID 32296183]; CEP170B (IntAct/BioGRID) [PMID 20562859]; CERS2 (BioGRID) [PMID 33961781]; CFTR (IntAct) [PMID 36012204]; CLPB (IntAct/BioGRID) [PMID 32707033]; CPSF7 (IntAct/BioGRID) [PMID 32296183]; CTAG2 (IntAct/BioGRID) [PMID 32296183]; CTNNA3 (IntAct/BioGRID) [PMID 28514442, 33961781]; CYSRT1 (IntAct/BioGRID) [PMID 32296183]; DCAF7 (IntAct/BioGRID) [PMID 32707033]; DCLRE1C (IntAct/BioGRID) [PMID 26186194, 28514442, 31900314, 33961781]; DCT (BioGRID) [PMID 31900314]; DFFA (IntAct/BioGRID) [PMID 20562859]; DNAAF6 (IntAct/BioGRID) [PMID 32296183]; DNAJA4 (BioGRID) [PMID 31900314]; DNAJB1 (BioGRID) [PMID 20562859]; DNAJC21 (IntAct/BioGRID) [PMID 32707033]; DNM2 (IntAct/BioGRID) [PMID 32296183]; DNMT1 (BioGRID) [PMID 28143904]; DVL3 (IntAct/BioGRID) [PMID 32296183].
PRKAA2 interacts with E2F6 (BioGRID) [PMID 31900314]; EEF2K (HPRD) [PMID 11500364]; EMILIN1 (IntAct/BioGRID) [PMID 32296183]; ENTR1 (BioGRID) [PMID 31900314]; EPM2A (BioGRID) [PMID 18029386]; EPN2 (IntAct/BioGRID) [PMID 32296183]; ESYT1 (IntAct/BioGRID) [PMID 32707033]; FLCN (IntAct/BioGRID) [PMID 20562859]; FNDC3B (IntAct/BioGRID) [PMID 32296183]; FNIP1 (IntAct/BioGRID) [PMID 20562859]; FOS (IntAct/BioGRID) [PMID 25416956]; G3BP1 (BioGRID) [PMID 25840010]; GFPT1 (IntAct/BioGRID) [PMID 20562859]; GIGYF1 (IntAct/BioGRID) [PMID 32296183]; GLG1 (IntAct/BioGRID) [PMID 32707033]; GLI1 (IntAct/BioGRID) [PMID 25416956]; GOLGA2 (IntAct/BioGRID) [PMID 32296183]; GOLGA6A (IntAct/BioGRID) [PMID 32296183]; GPT (BioGRID) [PMID 31900314]; GRAP2 (IntAct/BioGRID) [PMID 32296183]; GRN (IntAct) [PMID 32814053]; GSK3B (IntAct/BioGRID) [PMID 32707033]; GYG1 (IntAct/BioGRID) [PMID 20562859]; GYS1 (IntAct/BioGRID) [PMID 20562859]; HAT1 (BioGRID) [PMID 28143904].
PRKAA2 interacts with HMBOX1 (IntAct/BioGRID) [PMID 25416956]; HNF4A (HPRD) [PMID 12740371]; HNRNPL (BioGRID) [PMID 28611215]; HOMEZ (IntAct/BioGRID) [PMID 25416956, 32296183]; HSCB (IntAct/BioGRID) [PMID 28380382]; HSP90AA1 (BioGRID) [PMID 22939624]; HSP90AB1 (IntAct) [PMID 22939624]; IKZF1 (IntAct/BioGRID) [PMID 32296183]; IKZF3 (IntAct/BioGRID) [PMID 32296183]; INSR (BioGRID) [PMID 25687571]; IPO7 (IntAct/BioGRID) [PMID 32707033]; KATNIP (BioGRID) [PMID 31900314]; KCTD1 (IntAct/BioGRID) [PMID 25416956]; KCTD9 (IntAct/BioGRID) [PMID 32296183]; KIAA1328 (IntAct/BioGRID) [PMID 32296183]; KIF16B (IntAct/BioGRID) [PMID 32296183]; KIF24 (IntAct/BioGRID) [PMID 25416956]; KIFC3 (IntAct/BioGRID) [PMID 21516116, 25416956]; KRT16 (IntAct/BioGRID) [PMID 32296183]; KRT31 (IntAct/BioGRID) [PMID 25416956]; KRTAP1-3 (IntAct/BioGRID) [PMID 32296183]; KRTAP10-3 (BioGRID) [PMID 25416956]; KRTAP10-9 (IntAct/BioGRID) [PMID 32296183]; L3MBTL3 (IntAct/BioGRID) [PMID 21516116, 25416956, 32296183]; LAMTOR1 (BioGRID) [PMID 33961781, 34079125, 34821530].
PRKAA2 interacts with LCN2 (IntAct/BioGRID) [PMID 32296183]; LEP (HPRD) [PMID 11797013]; LRRTM3 (BioGRID) [PMID 31900314]; LZTS2 (IntAct/BioGRID) [PMID 32296183]; MAD2L1 (BioGRID) [PMID 24981860]; MAP3K5 (IntAct/BioGRID) [PMID 20562859]; MAP3K6 (IntAct/BioGRID) [PMID 20562859]; MAST3 (IntAct/BioGRID) [PMID 20562859]; MDP1 (BioGRID) [PMID 28675297]; MGA (IntAct/BioGRID) [PMID 32707033]; MID1IP1 (BioGRID) [PMID 33961781]; MKRN3 (IntAct/BioGRID) [PMID 32296183]; MLF2 (IntAct/BioGRID) [PMID 20562859]; MLXIPL (BioGRID) [PMID 34461288]; MORC4 (BioGRID) [PMID 24981860]; MORN3 (IntAct/BioGRID) [PMID 32296183]; MRFAP1 (IntAct/BioGRID) [PMID 32296183]; MTUS2 (IntAct/BioGRID) [PMID 30886144, 32296183]; MXRA5 (BioGRID) [PMID 31900314]; MYCL (IntAct/BioGRID) [PMID 32296183]; MYOZ1 (BioGRID) [PMID 19616115]; NAB2 (IntAct/BioGRID) [PMID 32296183]; NACA (BioGRID) [PMID 24981860]; NECAB2 (IntAct/BioGRID) [PMID 25416956]; NIPSNAP1 (IntAct/BioGRID) [PMID 26496610].
PRKAA2 interacts with NOL11 (BioGRID) [PMID 36736316]; NONO (IntAct/BioGRID) [PMID 25416956]; NOTCH2NLA (IntAct/BioGRID) [PMID 25416956]; NRAP (BioGRID) [PMID 19616115]; NRBF2 (IntAct/BioGRID) [PMID 32296183]; NUBP2 (BioGRID) [PMID 24981860]; NUTM1 (IntAct/BioGRID) [PMID 25416956]; OPTN (BioGRID) [PMID 36736316]; PARD3 (IntAct/BioGRID) [PMID 32707033]; PARS2 (IntAct/BioGRID) [PMID 20562859, 31900314]; PBXIP1 (BioGRID) [PMID 19616115]; PEX1 (BioGRID) [PMID 36736316]; PEX14 (IntAct/BioGRID) [PMID 32707033]; PFKFB2 (HPRD) [PMID 12853467]; PIGR (BioGRID) [PMID 31900314]; PIK3CG (IntAct/BioGRID) [PMID 20562859]; PKHD1 (BioGRID) [PMID 32707033]; PKM (IntAct) [PMID 24606918]; PLEKHN1 (IntAct/BioGRID) [PMID 32296183]; PPARG (BioGRID) [PMID 18674809]; PPARGC1A (IntAct/DIP) [PMID 17609368]; PPM1E (BioGRID) [PMID 20801214]; PPM1F (IntAct/BioGRID) [PMID 20801214]; PPP1R3C (BioGRID) [PMID 19171932]; PPP6C (IntAct/BioGRID) [PMID 32707033].
PRKAA2 interacts with PPP6R3 (IntAct/BioGRID) [PMID 32707033]; PRDM6 (IntAct/BioGRID) [PMID 32296183]; PRKAA1 (IntAct/BioGRID) [PMID 20562859, 20801214]; PRKAB1 (IntAct/BioGRID/HPRD) [PMID 9224708, 20562859, 26344197, 28514442, 31900314, 32296183 and 3 more]; PRKAB2 (IntAct/BioGRID) [PMID 17012231, 19616115, 20562859, 24722188, 25416956, 28514442 and 5 more]; PRKAG1 (IntAct/BioGRID/HPRD) [PMID 9224708, 10698692, 17012231, 20562859, 24981860, 25416956 and 9 more]; PRKAG2 (IntAct/BioGRID) [PMID 20562859, 26186194, 28514442, 31900314, 32707033, 33961781 and 1 more]; PRKAG3 (IntAct/BioGRID) [PMID 28514442, 31900314, 32707033, 33961781]; PRKAR1B (IntAct/BioGRID) [PMID 32296183]; PRKDC (IntAct/BioGRID) [PMID 31983282, 32707033]; PRKN (BioGRID) [PMID 31358971, 35256949]; PRPH (IntAct/BioGRID) [PMID 32296183]; PRPS2 (BioGRID) [PMID 24981860]; PSMD11 (BioGRID) [PMID 19616115]; PTGES3 (BioGRID) [PMID 24981860]; RAB7A (BioGRID) [PMID 34432599]; RASAL3 (IntAct/BioGRID) [PMID 32296183]; RB1CC1 (IntAct/BioGRID) [PMID 20562859]; RBBP7 (BioGRID) [PMID 28143904]; RBPMS (IntAct/BioGRID) [PMID 25416956]; REL (IntAct/BioGRID) [PMID 30886144, 32296183]; RFX6 (IntAct/BioGRID) [PMID 25416956]; RIPOR2 (BioGRID) [PMID 31900314]; RNF11 (IntAct) [PMID 32814053]; RPTOR (BioGRID) [PMID 18439900].
PRKAA2 interacts with SAXO4 (IntAct/BioGRID) [PMID 32296183]; SERTAD3 (IntAct/BioGRID) [PMID 32296183]; SFN (IntAct/BioGRID) [PMID 36736316, 36931259]; SH3PXD2A (IntAct/BioGRID) [PMID 20562859, 36736316]; SKIC2 (IntAct/BioGRID) [PMID 32296183]; SLA2 (IntAct/BioGRID) [PMID 32296183]; SLC4A4 (BioGRID) [PMID 36736316]; SMC1A (IntAct/BioGRID) [PMID 20562859]; SMN1 (BioGRID) [PMID 31900314]; SMN2 (BioGRID) [PMID 31900314]; SMYD2 (IntAct/BioGRID) [PMID 24981860, 31900314]; SNW1 (BioGRID) [PMID 19616115]; SNX27 (BioGRID) [PMID 36736316]; SOHLH1 (IntAct/BioGRID) [PMID 32296183]; SPRY1 (IntAct/BioGRID) [PMID 32296183]; SRSF2 (BioGRID) [PMID 33961781]; STAC2 (IntAct/BioGRID) [PMID 32296183]; STAU1 (BioGRID) [PMID 30948266]; STIM1 (IntAct/BioGRID) [PMID 20562859]; STIM2 (IntAct/BioGRID) [PMID 20562859, 28514442, 33961781, 36736316]; STK11 (BIND/IntAct/BioGRID/HPRD) [PMID 10642499, 14985505, 19274086, 25241761]; SUCLG1 (BioGRID) [PMID 24981860]; TCF4 (IntAct/BioGRID) [PMID 25416956]; TFAP2A (BioGRID) [PMID 22561688]; TIFA (IntAct/BioGRID) [PMID 32296183].
PRKAA2 interacts with TLE5 (IntAct/BioGRID) [PMID 25416956, 32296183]; TMOD1 (BioGRID) [PMID 19616115]; TRAF1 (BioGRID) [PMID 36736316]; TRAF2 (BioGRID) [PMID 36736316]; TRIM14 (BioGRID) [PMID 29053956]; TRIM31 (BioGRID) [PMID 34650049]; TRIM67 (BioGRID) [PMID 36215168]; TRIP13 (IntAct/BioGRID) [PMID 32296183]; TRIP6 (IntAct/BioGRID/HPRD) [PMID 16624523, 19616115, 25416956]; TSC22D4 (IntAct/BioGRID) [PMID 25416956]; TXNIP (BioGRID) [PMID 33190588]; UBE2I (BioGRID) [PMID 19616115]; UBE2O (IntAct/BioGRID) [PMID 31900314, 32707033]; UFL1 (IntAct/BioGRID) [PMID 32707033]; ULK1 (IntAct/BioGRID) [PMID 20562859, 21072212, 31983282]; ULK2 (IntAct) [PMID 20562859]; USH1C (IntAct/BioGRID) [PMID 32296183]; USH1G (IntAct/BioGRID) [PMID 32296183]; USHBP1 (IntAct/BioGRID) [PMID 25416956]; USP10 (BioGRID) [PMID 26876938]; USP9X (BioGRID) [PMID 35390516]; VPS28 (IntAct/BioGRID) [PMID 32296183]; VPS37B (IntAct/BioGRID) [PMID 32296183]; VPS52 (IntAct/BioGRID) [PMID 25416956]; WASHC1 (BioGRID) [PMID 32296183].
PRKAA2 interacts with WFS1 (IntAct) [PMID 32814053]; WWP1 (BioGRID) [PMID 23293026]; WWP2 (IntAct/BioGRID) [PMID 32296183]; YPEL3 (BioGRID) [PMID 32296183]; YWHAB (BioGRID) [PMID 36736316]; YWHAE (IntAct) [PMID 36931259]; YWHAH (BioGRID) [PMID 36736316]; YWHAZ (BioGRID) [PMID 36736316]; ZBTB8A (IntAct/BioGRID) [PMID 25416956]; ZMYND12 (IntAct/BioGRID) [PMID 32296183]; ZNF212 (IntAct/BioGRID) [PMID 32296183]; ZNF397 (IntAct/BioGRID) [PMID 25416956]; ZNG1B (BioGRID) [PMID 24981860]; ZSCAN23 (IntAct/BioGRID) [PMID 32296183]; ZXDC (BioGRID) [PMID 24981860].
PRKAA2 is in a complex with PRKAB1 (IntAct) [PMID 14681455, 25412657, 30423971]; PRKAB2 (IntAct/CORUM) [PMID 14681455, 17038425, 25412657, 29657085, 30423971]; PRKAG1 (IntAct/CORUM) [PMID 14681455, 17038425, 29657085, 30423971]; PRKAG2 (IntAct) [PMID 14681455, 25412657, 30423971]; PRKAG3 (IntAct/CORUM) [PMID 14681455, 17038425, 25412657, 30423971].